DG(18:3(9Z,12Z,15Z)/22:5(4Z,7Z,10Z,13Z,16Z)/0:0)
Homo sapiens, Harmonizome dataset HMDB Metabolites of Enzymes

Link: http://www.hmdb.ca/metabolites/HMDB07322
Set type: metabolite
Association: protein-metabolite associations by manual literature curation
Measurement: association by literature curation

Genes (120):
- AGK (acylglycerol kinase)
- AKAP13 (A-kinase anchoring protein 13)
- ARAF (A-Raf proto-oncogene, serine/threonine kinase)
- ARHGAP29 (Rho GTPase activating protein 29)
- ARHGAP45 (Rho GTPase activating protein 45)
- ARHGEF2 (Rho/Rac guanine nucleotide exchange factor 2)
- ARHGEF28 (Rho guanine nucleotide exchange factor 28)
- AWAT1 (acyl-CoA wax alcohol acyltransferase 1)
- AWAT2 (acyl-CoA wax alcohol acyltransferase 2)
- BRAF (B-Raf proto-oncogene, serine/threonine kinase)
- CDC42BPA (CDC42 binding protein kinase alpha)
- CDC42BPB (CDC42 binding protein kinase beta)
- CDC42BPG (CDC42 binding protein kinase gamma)
- CDIPT (CDP-diacylglycerol--inositol 3-phosphatidyltransferase)
- CDS1 (CDP-diacylglycerol synthase 1)
- CDS2 (CDP-diacylglycerol synthase 2)
- CEL (carboxyl ester lipase)
- CHN1 (chimerin 1)
- CHN2 (chimerin 2)
- CHPT1 (choline phosphotransferase 1)
- CIT (citron rho-interacting serine/threonine kinase)
- DAGLA (diacylglycerol lipase alpha)
- DAGLB (diacylglycerol lipase beta)
- DEF8 (differentially expressed in FDCP 8 homolog)
- DGAT1 (diacylglycerol O-acyltransferase 1)
- DGAT2 (diacylglycerol O-acyltransferase 2)
- DGAT2L6 (diacylglycerol O-acyltransferase 2 like 6)
- DGKA (diacylglycerol kinase alpha)
- DGKB (diacylglycerol kinase beta)
- DGKD (diacylglycerol kinase delta)
- DGKE (diacylglycerol kinase epsilon)
- DGKG (diacylglycerol kinase gamma)
- DGKH (diacylglycerol kinase eta)
- DGKI (diacylglycerol kinase iota)
- DGKK (diacylglycerol kinase kappa)
- DGKQ (diacylglycerol kinase theta)
- DGKZ (diacylglycerol kinase zeta)
- GAL3ST1 (galactose-3-O-sulfotransferase 1)
- GMIP (GEM interacting protein)
- KSR1 (kinase suppressor of ras 1)
- KSR2 (kinase suppressor of ras 2)
- LIPC (lipase C, hepatic type)
- LIPE (lipase E, hormone sensitive type)
- LIPF (lipase F, gastric type)
- LIPG (lipase G, endothelial type)
- LPL (lipoprotein lipase)
- MOGAT1 (monoacylglycerol O-acyltransferase 1)
- MOGAT2 (monoacylglycerol O-acyltransferase 2)
- MOGAT3 (monoacylglycerol O-acyltransferase 3)
- MYO9A (myosin IXA)
- MYO9B (myosin IXB)
- PCYT1A (phosphate cytidylyltransferase 1A, choline)
- PDZD8 (PDZ domain containing 8)
- PGS1 (phosphatidylglycerophosphate synthase 1)
- PITPNM1 (phosphatidylinositol transfer protein membrane associated 1)
- PLCB1 (phospholipase C beta 1)
- PLCB2 (phospholipase C beta 2)
- PLCB3 (phospholipase C beta 3)
- PLCB4 (phospholipase C beta 4)
- PLCD1 (phospholipase C delta 1)
- PLCD3 (phospholipase C delta 3)
- PLCD4 (phospholipase C delta 4)
- PLCE1 (phospholipase C epsilon 1)
- PLCG1 (phospholipase C gamma 1)
- PLCG2 (phospholipase C gamma 2)
- PLCH1 (phospholipase C eta 1)
- PLCH2 (phospholipase C eta 2)
- PLCZ1 (phospholipase C zeta 1)
- PLEKHM1 (pleckstrin homology and RUN domain containing M1)
- PLEKHM1P1 (pleckstrin homology and RUN domain containing M1 pseudogene 1)
- PLEKHM3 (pleckstrin homology domain containing M3)
- PLPP1 (phospholipid phosphatase 1)
- PLPP2 (phospholipid phosphatase 2)
- PLPP3 (phospholipid phosphatase 3)
- PNLIP (pancreatic lipase)
- PNLIPRP1 (pancreatic lipase related protein 1)
- PNLIPRP2 (pancreatic lipase related protein 2 (gene/pseudogene))
- PNLIPRP3 (pancreatic lipase related protein 3)
- PNPLA2 (patatin like domain 2, triacylglycerol lipase)
- PNPLA3 (patatin like domain 3, 1-acylglycerol-3-phosphate O-acyltransferase)
- PNPLA4 (patatin like domain 4, phospholipase and triacylglycerol lipase)
- PRKCA (protein kinase C alpha)
- PRKCB (protein kinase C beta)
- PRKCD (protein kinase C delta)
- PRKCE (protein kinase C epsilon)
- PRKCG (protein kinase C gamma)
- PRKCH (protein kinase C eta)
- PRKCI (protein kinase C iota)
- PRKCQ (protein kinase C theta)
- PRKCZ (protein kinase C zeta)
- PRKD1 (protein kinase D1)
- PRKD2 (protein kinase D2)
- PRKD3 (protein kinase D3)
- RACGAP1 (Rac GTPase activating protein 1)
- RAF1 (Raf-1 proto-oncogene, serine/threonine kinase)
- RAPGEF2 (Rap guanine nucleotide exchange factor 2)
- RASGRP1 (RAS guanyl releasing protein 1)
- RASGRP2 (RAS guanyl releasing protein 2)
- RASGRP3 (RAS guanyl releasing protein 3)
- RASGRP4 (RAS guanyl releasing protein 4)
- RASSF1 (Ras association domain family member 1)
- RASSF5 (Ras association domain family member 5)
- ROCK1 (Rho associated coiled-coil containing protein kinase 1)
- ROCK2 (Rho associated coiled-coil containing protein kinase 2)
- SGMS1 (sphingomyelin synthase 1)
- SGMS2 (sphingomyelin synthase 2)
- SNTG1 (syntrophin gamma 1)
- STAC (SH3 and cysteine rich domain)
- STAC2 (SH3 and cysteine rich domain 2)
- STAC3 (SH3 and cysteine rich domain 3)
- TNS2 (tensin 2)
- TRPC3 (transient receptor potential cation channel subfamily C member 3)
- TRPC6 (transient receptor potential cation channel subfamily C member 6)
- TRPC7 (transient receptor potential cation channel subfamily C member 7)
- UNC13A (unc-13 homolog A)
- UNC13B (unc-13 homolog B)
- UNC13C (unc-13 homolog C)
- VAV1 (vav guanine nucleotide exchange factor 1)
- VAV2 (vav guanine nucleotide exchange factor 2)
- VAV3 (vav guanine nucleotide exchange factor 3)
